# UBE2E3

Organism: Homo sapiens
Source: miEAA, NPInter precursor

microRNAs (2):
- hsa-mir-107
- hsa-mir-6838
